Gene set: PMC12486367-Supplementary_Data2.pdf-272-RFX2_RFX2
Species: Homo sapiens
Database: Harmonizome dataset Rummagene Transcription Factor Associations 2026
Study: PMC12486367
Set type: transcription factor
Association: gene-transcription factor associations from automated text-mining of biomedical literature
Measurement: association by text-mining

Genes (59):
PAMR1, TOX3, LGR6, POLR3C, SDSL, ADAMTSL4, PRDM1, TMOD1, GPATCH3, HMGXB3, ABI3BP, MYO9B, CTSB, NME4, MCC, CYREN, ARL4A, TBC1D5, MANF, DISC1, OSER1, POLM, SUPT5H, WDR75, ZBTB21,
MTREX, ITGA10, IBTK, FERMT2, ACADVL, SH3BP5L, NOTCH3, GALE, CEP68, RTKN2, IFIT3, KCND3, OR2A7, TECPR1, AP4M1, SORT1, ITM2C, EPG5, KCNQ1, EIF4G3, LAT2, ZNF277, IBA57, GYS1, EHBP1L1,
UBD, MGA, PRUNE1, ZBED11, SNED1, VPS36, IL2RG, CDC5L, PHF23
